microRNA set: nitric-oxide synthase complex (GO:1903958)
Species: Mus musculus
Database: miEAA, GO Annotations indirect mature

microRNAs (3):
- mmu-miR-223-3p
- mmu-miR-30e-5p
- mmu-miR-3473c
